# KYSE-510

Organism: Homo sapiens
Source: Enrichr library DepMap CRISPR GeneDependency CellLines 2023
Set type: genes whose CRISPR knockout reduces the fitness of a cancer cell line
Resource: https://depmap.org/

Genes (256):
AARD, ADAT3, AGAP9, AIFM1, AMBRA1, ANKRD49, ANO1, AP3S1, APLP1, ARF1, ARHGEF7, ATAD2, ATP5ME, ATP5MG, ATP5PO, ATXN10, BET1, BIRC2, BLM, BNIP2, C18ORF21, C9orf78, CA5A, CAB39, CAMLG,
CCDC12, CCDC6, CDIN1, CEP55, CEPT1, CIT, CLK2, CLUL1, CNOT9, COX6B1, CPT1A, CROCC, CTAGE9, CTDNEP1, CTRB2, CTTN, CUL2, CWC25, DDA1, DDX19A, DET1, DHCR7, DICER1, DLGAP1, DPH1,
DTNA, EEF1A1, ENSA, FADD, FAM50A, FBLIM1, FCGR1A, FGF19, FGF3, FGF4, FIS1, GALNT1, GCN1, GET1, GLMN, GMNN, GOLGA6D, GOLGA8N, GOLGA8R, H2BC14, H2BC3, H3-4, H3C11, H3C4, HAPLN2,
HMGN1, HNRNPA1L2, HSD17B12, IFITM2, ILK, INTS14, INTS4, KIF14, KIF18B, KMT2B, KRT8, KRTAP10-1, KRTAP10-9, KRTAP21-1, KRTAP4-3, KRTAP5-1, KRTAP5-3, KRTAP5-9, KRTCAP2, LAIR2, LCE1B, LCE1F, LCE2C, LCE3A, LGALS7B,
LGALS9, LPIN2, MAP1LC3B, MAPRE2, MARCHF5, MBTPS2, MCMBP, METTL4, MIMS1, MRE11, MRPL24, MRPL50, MT1G, MYBL2, MYL12A, NADSYN1, NCKAP1, NDUFB1, NPB, NPEPPS, NPM1, NR2C2AP, NSMCE1, NSMCE2, NUP35,
NXT1, ODAD1, OLA1, OR10C1, OR1D5, OR1E2, OR2T2, OR4C46, OR6C6, ORC3, PAK2, PAQR6, PARL, PC, PDCD6, PDCD6IP, PIK3CA, PIK3R4, POTEH, POU5F1B, PPFIA1, PRAMEF18, PRAMEF20, PRDM10, PRUNE1,
PSG8, PSMG1, PTDSS1, PTK2, PTMS, PXN, RAB6A, RAB7A, RASA4, RBIS, RBM10, RBM18, RBSN, RGP1, RHBDF1, RHOA, RMI2, RNASEK, RNF139, RNF168, RPL13A, RPL15, RPL21, RPL23A, RPL35A,
RPL36A, RPL6, RPL7L1, RPS10, RPS2, RPSA, RRN3, RTRAF, SAMD12, SAMD4B, SDHAF1, SEMA4B, SFTA2, SHLD2, SIGLEC11, SLC25A5, SLC30A8, SLC3A2, SLC7A1, SLC7A5, SMARCA4, SMCHD1, SMG1, SNRNP48, SNRPD3,
SPNS1, SPRR1B, SPTSSA, STEEP1, STUB1, STX4, STXBP3, SUMO2, TACC3, TAFAZZIN, TDP2, TESMIN, TGIF1, TIMM50, TIMM8A, TLN1, TMEM165, TMEM41B, TMSB10, TNPO1, TPRKB, TRPC6, TSC2, TSHZ3, TSPYL5,
TTC24, TUBB4B, UBE2H, UBE2J2, UBE2K, UQCC3, USF2, USP17L10, UTP14A, VEZF1, VEZT, VPS16, VPS29, VPS45, VPS52, VPS54, VTI1B, WDR36, WDR70, YAP1, ZBTB12, ZFAND5, ZFP69, ZNF24, ZNF273,
ZNF396, ZNF397, ZNF536, ZNF593, ZNHIT1, ZSCAN30
